GTP cyclohydrolase I deficiency
Homo sapiens, GenCC gene-disease validity submissions

Identifier: MONDO:0100184

Genes (1):
- GCH1 (GTP cyclohydrolase 1): definitive (semidominant, ClinGen) PMID:4296838 PMID:7730309; definitive (autosomal dominant, Illumina) PMID:787416 PMID:15753436; strong (semidominant, PanelApp Australia) PMID:7874165 PMID:9667588
